# SW756

Organism: Homo sapiens
Source: Harmonizome dataset COSMIC Cell Line Gene CNV Profiles
Set type: cell line
Association: gene-cell line associations by copy number variation of gene across cell lines
Measurement: copy number variation by microarray

disease: squamous cell carcinoma (Cell Line Ontology, CLO_0009223)

High copy number (2):
LANCL3, PRRG1

Low copy number (12):
LOC728323, INPP5D, ZNF705A, OR52N5, FAM66A, AMY2A, AMY1A, MACROD2, MACROD2-AS1, LOC649352, OR52N1, ALG1L2
